GO term: sulfate:proton symporter activity
Species: Homo sapiens
Database: Gene Ontology annotations
Description: Enables the transfer of a solute or solutes from one side of a membrane to the other according to the reaction: sulfate(out) + H+(out) = sulfate(in) + H+(in).
Identifier: GO:0008512
Synonyms: sulfate/hydrogen symporter activity; sulfate:hydrogen symporter activity; sulphate:hydrogen symporter activity
Parent terms: is a secondary active sulfate transmembrane transporter activity; is a solute:proton symporter activity
Aspect: molecular function
Evidence codes: ISS sequence or structural similarity

Genes annotated directly (1):
- SLC26A11 (solute carrier family 26 member 11): enables, ISS
